# energy reserve metabolic process (GO:0006112)

Organism: Mus musculus
Source: miEAA, GO Annotations indirect mature

microRNAs (25):
- mmu-miR-1897-3p
- mmu-miR-1195
- mmu-miR-3082-5p
- mmu-miR-466i-3p
- mmu-miR-666-3p
- mmu-miR-190a-5p
- mmu-miR-706
- mmu-miR-188-5p
- mmu-miR-292a-5p
- mmu-miR-290a-5p
- mmu-miR-15a-5p
- mmu-miR-5119
- mmu-miR-362-3p
- mmu-miR-34b-5p
- mmu-miR-297a-5p
- mmu-miR-3089-5p
- mmu-miR-804
- mmu-miR-665-3p
- mmu-miR-99b-5p
- mmu-miR-329-3p
- mmu-miR-370-3p
- mmu-miR-409-3p
- mmu-miR-684
- mmu-miR-574-5p
- mmu-miR-712-5p
